Organism: Bos taurus
Source: Gene Ontology annotations
Aspect: biological process
Evidence codes: IDA direct assay; ISS sequence or structural similarity

Genes annotated directly (2):
- PAFAH1B1: involved in, IDA PMID:8028668
- PLA2G7 (phospholipase A2 group VII): involved in, ISS

Further genes annotated to more specific terms (1):
- LPCAT2 (lysophosphatidylcholine acyltransferase 2)

GO term: platelet activating factor metabolic process
The chemical reactions and pathways involving platelet activating factor, 1-O-alkyl-2-acetyl-sn-glycerol 3-phosphocholine, where alkyl = hexadecyl or octadecyl. Platelet activating factor is an inflammatory mediator released from a variety of cells in response to various stimuli.
Identifier: GO:0046469
Synonyms: PAF metabolic process; PAF metabolism; platelet activating factor metabolism
Parent terms: is a glycerophospholipid metabolic process; is a ether lipid metabolic process
Child terms with annotated genes: platelet activating factor biosynthetic process (1); platelet activating factor catabolic process (1)
